proton-transporting ATP synthase activity, rotational mechanism
Candida dubliniensis CD36, Gene Ontology annotations

Enables the synthesis of ATP from ADP and phosphate by the transfer of protons from one side of a membrane to the other by a rotational mechanism driven by a gradient according to the reaction: ADP + phosphate + 5 H+(out) => ATP + H2O + 4 H+(in).

Identifier: GO:0046933
Synonyms: hydrogen ion transporting ATP synthase activity, rotational mechanism
Parent terms: is a proton channel activity; is a ligase activity
Aspect: molecular function
Evidence codes: IEA electronic annotation

Genes annotated directly (1):
- CD36_63930 (uncharacterized protein): enables, IEA
